Organism: Saccharomyces cerevisiae S288C
Source: Alliance of Genome Resources disease annotations
Evidence codes: IDA direct assay; IEA electronic annotation; IMP mutant phenotype; ISS sequence or structural similarity

Associated genes (5):
- PEP4 (proteinase A): implicated via orthology, IEA based on cathD (Dme)
- SOD2 (superoxide dismutase SOD2): implicated via orthology, IEA based on SOD2 (Hsa)
- YCR023C (uncharacterized protein): implicated, IDA PMID:34910516; ISS based on MFSD8 (Hsa) PMID:34910516
- YHC3 (amino acid transporter YHC3): implicated via orthology, IEA based on cln-3.1 (Cel), cln-3.2 (Cel), cln-3.3 (Cel)
- YPK9 (putative acid anhydride hydrolase): implicated, IMP PMID:32954262; ISS based on ATP13A2 (Hsa) PMID:32954262

Further genes annotated to more specific terms (2):
GEF1, SDO1

Disease: neuronal ceroid lipofuscinosis
A group of severe neurodegenerative diseases characterized by intracellular accumulation of autofluorescent wax-like lipid materials (CEROID; LIPOFUSCIN) in neurons. There are several subtypes based on mutations of the various genes, time of disease onset, and severity of the neurological defects such as progressive DEMENTIA; SEIZURES; and visual failure.
Identifier: DOID:14503
Synonyms: Batten Mayou Disease; Ceroid Storage Disease; hereditary ceroid lipofuscinosis; Kuf's disease; Kuf's disease autosomal recessive; Kuf's Diseases
Parent terms: is a Nervous System Heredodegenerative Disorders; is a lipid storage disease
Child terms with annotated genes: neuronal ceroid lipofuscinosis 1 (1); neuronal ceroid lipofuscinosis 10 (1); neuronal ceroid lipofuscinosis 3 (3)
